Organism: Homo sapiens
Source: Enrichr library Azimuth 2023
Set type: marker genes of a cell type
Resource: https://azimuth.hubmapconsortium.org/

Genes (9):
- CSH2 (chorionic somatomammotropin hormone 2)
- ENDOU (endonuclease, poly(U) specific)
- KISS1 (KiSS-1 metastasis suppressor)
- PSG1 (pregnancy specific beta-1-glycoprotein 1)
- PSG11 (pregnancy specific beta-1-glycoprotein 11)
- PSG2 (pregnancy specific beta-1-glycoprotein 2)
- PSG3 (pregnancy specific beta-1-glycoprotein 3)
- PSG4 (pregnancy specific beta-1-glycoprotein 4)
- XAGE3 (X antigen family member 3)

Set: Fetal Development-L2-Lung-CSH1 CSH2 Positive Cells
